GO term: immune system process
Species: Gallus gallus
Database: Gene Ontology annotations
Description: Any process involved in the development or functioning of the immune system, an organismal system for calibrated responses to potential internal or invasive threats.
Identifier: GO:0002376
Parent terms: is a biological_process
Child terms with annotated genes: leukocyte homeostasis (17); somatic diversification of immune receptors (23); immune effector process (167); activation of immune response (231); myeloid cell homeostasis (44); production of molecular mediator of immune response (22); tolerance induction (6); immune system development (54); immune response (501); antigen processing and presentation (35); lymphocyte costimulation (8); T cell selection (10); leukocyte activation (226); leukocyte migration (81)
Aspect: biological process
Further genes annotated only to more specific terms: 837
Evidence codes: IBA biological aspect of ancestor; IEA electronic annotation

Genes annotated directly: involved in, IEA (11):
- CARD11 (caspase recruitment domain family member 11)
- CD79B (CD79b molecule)
- DNAJA3 (DnaJ heat shock protein family (Hsp40) member A3)
- IFIH1 (interferon induced with helicase C domain 1)
- IKZF1 (IKAROS family zinc finger 1)
- JAK2 (Janus kinase 2)
- KMT2A (lysine methyltransferase 2A)
- LCP2 (lymphocyte cytosolic protein 2)
- MAVS (mitochondrial antiviral signaling protein)
- PTX3 (pentraxin 3)
- ZFPM1 (zinc finger protein, FOG family member 1)

Genes annotated directly: involved in, IBA (8):
IRF7, IRF5, IRF1, IRF2, IRF4, IRF8, IRF11, IRF6
